microRNA set: nucleotide-excision repair (GO:0006289)
Species: Rattus norvegicus
Database: miEAA, GO Annotations indirect mature

microRNAs (5):
rno-miR-181a-5p, rno-miR-30b-5p, rno-miR-30a-5p, rno-miR-34a-5p, rno-miR-30c-5p
